Organism: Homo sapiens
Source: DSigDB
Evidence: PubChem bioassay activity

Targets (2):
- NR1H4 (nuclear receptor subfamily 1 group H member 4): Potency 17.6548 uM
- AR (androgen receptor): Ratio Potency (uM) 5.58295 uM

Compound: CYHALOTHRIN
